# NADH:ubiquinone oxidoreductase core subunits (NDUF, MT-ND)

Organism: Homo sapiens
Source: HGNC gene groups

References: PMID:25209663.

Members (14):
- MT-ND3 (mitochondrially encoded NADH dehydrogenase 3)
- NDUFV1 (NADH:ubiquinone oxidoreductase core subunit V1)
- MT-ND1 (mitochondrially encoded NADH dehydrogenase 1)
- MT-ND4L (mitochondrially encoded NADH 4L dehydrogenase)
- NDUFS7 (NADH:ubiquinone oxidoreductase core subunit S7)
- NDUFS3 (NADH:ubiquinone oxidoreductase core subunit S3)
- NDUFS1 (NADH:ubiquinone oxidoreductase core subunit S1)
- NDUFS8 (NADH:ubiquinone oxidoreductase core subunit S8)
- MT-ND5 (mitochondrially encoded NADH dehydrogenase 5)
- MT-ND2 (mitochondrially encoded NADH dehydrogenase 2)
- MT-ND4 (mitochondrially encoded NADH dehydrogenase 4)
- NDUFV2 (NADH:ubiquinone oxidoreductase core subunit V2)
- MT-ND6 (mitochondrially encoded NADH dehydrogenase 6)
- NDUFS2 (NADH:ubiquinone oxidoreductase core subunit S2)

Identifier: HGNC group 1149
Parent terms: subgroup of Mitochondrial complex I: NADH:ubiquinone oxidoreductase subunits
